Organism: Homo sapiens
Source: Harmonizome dataset Reactome Pathways 2024
Set type: pathway
Association: protein-pathway associations from curated pathways
Measurement: association by literature curation

Genes (12):
ACER1, ACER2, ACER3, ALDH3A2, ALDH3B1, ALDH3B2, PLPP1, PLPP2, PLPP3, SGPL1, SGPP1, SGPP2

Gene set: Sphingolipid catabolism
Link: https://reactome.org/PathwayBrowser/#/R-HSA-9845614
